Set: TRKB
Species: Homo sapiens
Database: Harmonizome dataset Kinase Library Tyrosine Kinome Atlas
Set type: kinase
Association: substrate-kinase associations from high-thorughput and low-thoroughput phosphoproteomics data
Measurement: protein expression by mass spectrometry

Genes (100):
SHROOM1 LRBA GTF2F2 SEC14L2 SEC14L3 ABCC2 N4BP3 USP31 KCNN1 PWP2 TRIOBP PTPRA ITSN1 PPP2R5E SH2D1B ZCCHC3 SYNCRIP ROS1 DNAJC2 SLC12A5 TRPV2 PTPRE TIGIT TERB1 DLG3
PM20D2 ARHGAP30 TRPC6 NAALADL2 LST1 MRTFB EIF3I ESYT2 LOC102725035 MYL12B LILRB1 ALOX5 SIPA1L1 DDX46 LURAP1L PDCD5 IL7R RALGPS2 EIF1 EIF1B IRS4 RPL8 RUSC2 THRB PSMB4
MALL HYAL2 ATXN1 PPBP FCHO1 PARD6B GRAMD4 RASGRP4 TIE1 MUC16 RCN2 CHRM2 MAK KAT2B MRPS27 FPR2 CLDN4 TANK C12orf75 TRIM25 GTF2E1 SH2D3C C1orf210 CMKLR1 CNOT9
PRUNE2 FKBP5 TFIP11 DNAJC5 TLK1 STARD13 LANCL1 DLG2 MPIG6B STYK1 KTN1 CKS1B UBASH3A EML4 BDKRB2 ZNF639 KAT2A ARHGEF40 THEMIS2 EXPH5 HDAC6 RGS10 TLK2 INPP5D VSTM4
